Organism: Homo sapiens
Source: Enrichr library Reactome 2022
Set type: genes taking part in a curated pathway
Resource: https://reactome.org/download-data

Genes (52):
CDK2, LRRK2, ELMO2, EREG, NRG4, STAT3, NRAS, BCAR1, HIF1A, PELP1, RNASE1, RPS27A, CRK, NRG1, ARAP1, RHOA, UBB, CDK4, DOCK1, PXDN, NRG3, EPAS1, ELMO1, PTK6, PTPN1,
NRG2, UBC, NR3C1, STAP2, EGF, KHDRBS3, BTC, SOCS3, UBA52, HRAS, CCND1, KHDRBS2, EGFR, KHDRBS1, ERBB4, SRMS, CBL, HBEGF, ERBB2, CDKN1B, GPNMB, SYNGAP1, ERBB3, ARHGAP35, CCNE1,
AKT1, DOK1

Set: Signaling By Non-Receptor Tyrosine Kinases R-HSA-9006927
